ossification involved in bone maturation
Canis lupus familiaris, Gene Ontology annotations

The formation of bone or of a bony substance, or the conversion of fibrous tissue or of cartilage into bone, involved in the progression of the skeleton from its formation to its mature state.

Identifier: GO:0043931
Synonyms: ossification involved in skeletal development
Parent terms: is a ossification; part of bone maturation
Child terms with annotated genes: bone mineralization involved in bone maturation (2)
Aspect: biological process
Evidence codes: IEA electronic annotation; ISS sequence or structural similarity

Genes annotated directly (1):
- XYLT1 (xylosyltransferase 1): involved in, ISS

Genes annotated directly: involved in, IEA (5):
- ADAMTS12 (ADAM metallopeptidase with thrombospondin type 1 motif 12)
- ADAMTS7 (ADAM metallopeptidase with thrombospondin type 1 motif 7)
- PLXNB1 (plexin B1)
- RYR1 (ryanodine receptor 1)
- SEMA4D (semaphorin 4D)

Further genes annotated to more specific terms (2):
- CCDC154 (coiled-coil domain containing 154)
- PHOSPHO1 (phosphoethanolamine/phosphocholine phosphatase 1)
